RTL9 (Homo sapiens): relations recorded in curated interaction databases

RTL9 interacts with ANKRA2 (IntAct) [PMID 35044719]; BRD8 (BioGRID) [PMID 31753913]; BTRC (BioGRID) [PMID 25900982]; CBX6 (IntAct/BioGRID) [PMID 21282530]; CD247 (IntAct) [PMID 24502978]; CEP152 (IntAct/BioGRID) [PMID 26638075]; CIMIP4 (IntAct/BioGRID) [PMID 28514442]; EZH2 (BioGRID) [PMID 27634302]; HECW2 (BioGRID) [PMID 24163370]; HSF1 (IntAct/BioGRID) [PMID 27173435]; PRDX2 (IntAct/BioGRID) [PMID 27173435]; SUZ12 (BioGRID) [PMID 27634302]; UGT1A7 (BioGRID) [PMID 33961781].